Femur Head Necrosis
Rattus norvegicus, Rat Genome Database disease ontology annotations

Aseptic or avascular necrosis of the femoral head. The major types are idiopathic (primary), as a complication of fractures or dislocations, and LEGG-CALVE-PERTHES DISEASE.

Identifier: DOID:9003049
Synonyms: ANFH; Aseptic Necrosis of Femur Head; Avascular Necrosis Of Femoral Head, Primary; Avascular Necrosis of Femur Head; FEMORAL HEAD, ASEPTIC NECROSIS OF; Femoral Head, Avascular Necrosis Of
Parent terms: is a osteonecrosis
Child terms with annotated genes: Legg-Calve-Perthes disease (5)
Evidence codes: IEP expression pattern; IMP mutant phenotype; ISO sequence orthology

Genes annotated directly (20):
- Nos3 (nitric oxide synthase 3): susceptibility, ISO PMID:28422712
- Hif1a (hypoxia inducible factor 1 subunit alpha): IEP PMID:26261616
- Runx2 (RUNX family transcription factor 2): susceptibility, ISO PMID:28476574
- Gstm1 (glutathione S-transferase mu 1): ISO PMID:23590899
- F2 (coagulation factor II, thrombin): ISO PMID:16968732
- Mia (MIA SH3 domain containing): IEP PMID:20579363
- Pomc (proopiomelanocortin): ISO from CTD PMID:4326745
- Cat (catalase): susceptibility, ISO PMID:18353692
- Mir23a (microRNA 23a): ameliorates, IMP PMID:29039554
- Abcb1a (ATP binding cassette subfamily B member 1A): susceptibility, ISO PMID:28422712
- A2m (alpha-2-macroglobulin): IEP PMID:20579363
- Il23r (interleukin 23 receptor): susceptibility, ISO PMID:28422712
- Trpv4 (transient receptor potential cation channel, subfamily V, member 4): ISO from CTD; ISO from OMIM; ISO from ClinVar PMID:25741868
- Plat (plasminogen activator, tissue type): ISO PMID:24025446
- Vwf (von Willebrand factor): ISO PMID:25362875
- Gstt1 (glutathione S-transferase theta 1): susceptibility, ISO PMID:23590899
- Col2a1 (collagen type II alpha 1 chain): IEP PMID:20579363; ISO from CTD; ISO from OMIM; 1 more
- Tfpi (tissue factor pathway inhibitor): IEP PMID:23063054 | susceptibility, ISO PMID:18695356
- Lrp5 (LDL receptor related protein 5): treatment, IEP PMID:24510055
- F5 (coagulation factor V): ISO PMID:16968732

Further genes annotated to more specific terms (4):
Cul4b, Gnas, Nek9, Tmem208
